REACTOME_SYNTHESIS_OF_PROSTAGLANDINS_PG_AND_THROMBOXANES_TX
Mus musculus, MSigDB 2026.2.Mm, Reactome pathways

Synthesis of Prostaglandins (PG) and Thromboxanes (TX)

Exact source: R-MMU-2162123

Members (20):
- Akr1c12 (aldo-keto reductase family 1, member C12)
- Akr1c13 (aldo-keto reductase family 1, member C13)
- Akr1c14 (aldo-keto reductase family 1, member C14)
- Akr1c18 (aldo-keto reductase family 1, member C18)
- Akr1c19 (aldo-keto reductase family 1, member C19)
- Akr1c20 (aldo-keto reductase family 1, member C20)
- Akr1c21 (aldo-keto reductase family 1, member C21)
- Akr1c6 (aldo-keto reductase family 1, member C6)
- Akr1cl (aldo-keto reductase family 1, member C-like)
- Cbr1 (carbonyl reductase 1)
- Cyp8b1 (cytochrome P450, family 8, subfamily b, polypeptide 1)
- Hpgds (hematopoietic prostaglandin D synthase)
- Ptgds (prostaglandin D2 synthase (brain))
- Ptges (prostaglandin E synthase)
- Ptges2 (prostaglandin E synthase 2)
- Ptges3 (prostaglandin E synthase 3)
- Ptgis (prostaglandin I2 (prostacyclin) synthase)
- Ptgs1 (prostaglandin-endoperoxide synthase 1)
- Ptgs2 (prostaglandin-endoperoxide synthase 2)
- Tbxas1 (thromboxane A synthase 1, platelet)
